microRNA set: response to lipopolysaccharide (GO:0032496)
Species: Mus musculus
Database: miEAA, GO Annotations indirect mature

microRNAs (186):
mmu-miR-342-3p, mmu-miR-466a-3p, mmu-miR-450b-3p, mmu-miR-467g, mmu-miR-677-5p, mmu-miR-877-5p, mmu-miR-378a-3p, mmu-miR-101a-3p, mmu-miR-465b-5p, mmu-miR-21a-5p, mmu-miR-141-3p, mmu-miR-344f-3p, mmu-miR-128-3p, mmu-miR-324-3p, mmu-miR-674-5p, mmu-miR-26a-5p, mmu-miR-211-5p, mmu-miR-431-5p, mmu-miR-7a-2-3p, mmu-miR-205-5p, mmu-miR-455-3p, mmu-miR-136-5p, mmu-miR-7a-1-3p, mmu-miR-340-5p, mmu-miR-10b-5p,
mmu-let-7i-5p, mmu-miR-465c-5p, mmu-miR-1192, mmu-miR-5135, mmu-miR-122-5p, mmu-miR-19a-3p, mmu-miR-129-1-3p, mmu-miR-501-3p, mmu-miR-466n-3p, mmu-miR-5125, mmu-miR-3104-5p, mmu-let-7g-5p, mmu-miR-350-3p, mmu-miR-1896, mmu-miR-5101, mmu-miR-3082-5p, mmu-miR-3102-3p, mmu-miR-329-3p, mmu-miR-339-5p, mmu-miR-129-5p, mmu-miR-466i-3p, mmu-miR-216b-5p, mmu-miR-297b-3p, mmu-miR-343, mmu-miR-296-3p,
mmu-miR-344c-3p, mmu-miR-31-5p, mmu-miR-3108-5p, mmu-miR-1199-5p, mmu-miR-182-5p, mmu-miR-194-5p, mmu-miR-582-5p, mmu-miR-3097-3p, mmu-miR-466d-5p, mmu-miR-425-5p, mmu-miR-1197-3p, mmu-miR-466e-5p, mmu-miR-466e-3p, mmu-miR-223-3p, mmu-miR-188-3p, mmu-miR-466l-5p, mmu-miR-125b-5p, mmu-miR-3089-5p, mmu-miR-705, mmu-miR-7b-5p, mmu-miR-1961, mmu-miR-709, mmu-miR-450b-5p, mmu-miR-3074-2-3p, mmu-miR-5110,
mmu-miR-544-5p, mmu-miR-137-3p, mmu-miR-1198-5p, mmu-miR-146a-5p, mmu-miR-203-3p, mmu-miR-1897-5p, mmu-miR-466g, mmu-miR-717, mmu-miR-376b-3p, mmu-miR-9-5p, mmu-miR-692, mmu-miR-467f, mmu-miR-129-2-3p, mmu-miR-466l-3p, mmu-miR-301b-3p, mmu-miR-34a-5p, mmu-miR-466i-5p, mmu-miR-1897-3p, mmu-miR-489-3p, mmu-miR-511-3p, mmu-miR-465a-5p, mmu-miR-3082-3p, mmu-let-7d-5p, mmu-miR-1971, mmu-miR-1264-3p,
mmu-miR-712-5p, mmu-miR-433-3p, mmu-miR-669f-3p, mmu-miR-3473c, mmu-miR-1927, mmu-miR-24-3p, mmu-miR-335-3p, mmu-miR-466p-5p, mmu-miR-466m-3p, mmu-miR-298-5p, mmu-miR-21a-3p, mmu-miR-1952, mmu-miR-34b-5p, mmu-miR-450a-5p, mmu-miR-466c-3p, mmu-miR-27a-3p, mmu-miR-124-3p, mmu-miR-466o-3p, mmu-miR-3085-3p, mmu-miR-495-3p, mmu-miR-142a-3p, mmu-miR-466d-3p, mmu-miR-344-3p, mmu-miR-875-5p, mmu-miR-5098,
mmu-let-7a-5p, mmu-miR-98-5p, mmu-miR-351-5p, mmu-miR-146a-3p, mmu-miR-758-3p, mmu-miR-149-5p, mmu-miR-20a-5p, mmu-miR-17-5p, mmu-miR-1187, mmu-miR-10a-5p, mmu-let-7f-5p, mmu-miR-466f-3p, mmu-miR-466a-5p, mmu-miR-26b-5p, mmu-miR-5127, mmu-miR-1953, mmu-miR-706, mmu-miR-125a-5p, mmu-miR-3057-3p, mmu-miR-23a-3p, mmu-miR-5128, mmu-miR-871-5p, mmu-miR-29a-3p, mmu-let-7c-5p, mmu-miR-1929-5p,
mmu-miR-697, mmu-miR-150-5p, mmu-miR-695, mmu-miR-200b-3p, mmu-miR-202-3p, mmu-miR-375-3p, mmu-miR-669m-3p, mmu-let-7b-5p, mmu-miR-1195, mmu-miR-1b-5p, mmu-miR-1936, mmu-miR-3100-5p, mmu-miR-1933-3p, mmu-miR-30e-5p, mmu-miR-19b-3p, mmu-miR-155-5p, mmu-miR-466p-3p, mmu-miR-200c-3p, mmu-miR-362-3p, mmu-miR-3572-3p, mmu-let-7e-5p, mmu-miR-509-5p, mmu-miR-181a-5p, mmu-miR-362-5p, mmu-miR-106b-5p,
mmu-miR-665-3p, mmu-miR-1981-5p, mmu-miR-466b-3p, mmu-miR-15a-5p, mmu-miR-466k, mmu-miR-3473d, mmu-miR-669e-5p, mmu-miR-139-5p, mmu-miR-3110-5p, mmu-miR-3097-5p, mmu-miR-3064-5p
